regulation of retrograde vesicle-mediated transport, Golgi to ER
Mus musculus, Gene Ontology annotations

Any process that modulates the frequency, rate or extent of retrograde vesicle-mediated transport, Golgi to ER.

Identifier: GO:2000156
Synonyms: regulation of cis-Golgi to rough endoplasmic reticulum transport; regulation of cis-Golgi to rough endoplasmic reticulum vesicle-mediated transport; regulation of cis-Golgi to rough ER transport; regulation of cis-Golgi to rough ER vesicle-mediated transport; regulation of retrograde (Golgi to ER) transport; regulation of retrograde transport, Golgi to endoplasmic reticulum
Parent terms: is a regulation of vesicle-mediated transport
Regulates: regulates retrograde vesicle-mediated transport, Golgi to endoplasmic reticulum
Aspect: biological process
Evidence codes: IBA biological aspect of ancestor; IEA electronic annotation; ISO sequence orthology; ISS sequence or structural similarity

Genes annotated directly (2):
- Rab33b (RAB33B, member RAS oncogene family): involved in, ISS; IEA; ISO
- Bet1l (Bet1 golgi vesicular membrane trafficking protein like): involved in, IBA; IEA; ISO
